MHC class II antigen DR (HLA-DR)
Therapeutic Target Database, clinical trial target

Gene: HLA-DRA; HLA-DRB1; HLA-DRB3; HLA-DRB4; HLA-DRB5
Synonyms: HLA class II histocompatibility antigen
Class: MHC class II
Function: Binds peptides derived from antigens that access the endocytic route of antigen presenting cells (APC) and presents them on the cell surface for recognition by the CD4 T-cells. The peptide binding cleft accommodates peptides of 10-30 residues. The peptides presented by MHC class II molecules are generated mostly by degradation of proteins that access the endocytic route, where they are processed by lysosomal proteases and other hydrolases. Exogenous antigens that have been endocytosed by the APC are thus readily available for presentation via MHC II molecules, and for this reason this antigen presentation pathway is usually referred to as exogenous. As membrane proteins on their way to degradation in lysosomes as part of their normal turn-over are also contained in the endosomal/lysosomal compartments, exogenous antigens must compete with those derived from endogenous components. Autophagy is also a source of endogenous peptides, autophagosomes constitutively fuse with MHC class II loading compartments. In addition to APCs, other cells of the gastrointestinal tract, such as epithelial cells, express MHC class II molecules and CD74 and act as APCs, which is an unusual trait of the GI tract. To produce a MHC class II molecule that presents an antigen, three MHC class II molecules (heterodimers of an alpha and a beta chain) associate with a CD74 trimer in the ER to form a heterononamer. Soon after the entry of thiscomplex into the endosomal/lysosomal system where antigen processing occurs, CD74 undergoes a sequential degradation by various proteases, including CTSS and CTSL, leaving a small fragment termed CLIP (class-II-associated invariant chain peptide). The removal of CLIP is facilitated by HLA-DM via direct binding to the alpha-beta-CLIP complex so that CLIP is released. HLA-DM stabilizes MHC class IImolecules until primary high affinity antigenic peptides are bound. The MHC II molecule bound to a peptide is then transported to the cell membrane surface. In B-cells, the interaction between HLA-DMand MHC class II molecules is regulated by HLA-DO. Primary dendritic cells (DCs) also to express HLA-DO. Lysosomal microenvironment has been implicated in the regulation of antigen loading into MHC II molecules, increased acidification produces increased proteolysis and efficient peptide loading.

Drugs by highest clinical status
Phase 2: Apolizumab (modulator)
Phase 1: AEA-35p; IMMU-114
